Conventional dendritic cell 2(cDC2), Blood
Homo sapiens, CellMarker 2.0

Papers: Single-cell RNA sequencing reveals the heterogeneity of liver-resident immune cells in human. Cell discovery 2020 (PMID 32351704) | Multi-omic profiling reveals widespread dysregulation of innate immunity and hematopoiesis in COVID-19. The Journal of experimental medicine 2021 (PMID 34128959)
Tissue: Blood
Condition: normal

Marker genes (6):
- CDIC: experiment (PMID 34128959)
- FCER1A (Fc epsilon receptor Ia): experiment (PMID 32351704)
- CD1C (CD1c molecule): experiment (PMID 32351704)
- HLA-DQA1 (major histocompatibility complex, class II, DQ alpha 1): experiment (PMID 32351704)
- HLA-DQB1 (major histocompatibility complex, class II, DQ beta 1): experiment (PMID 32351704)
- PPA1 (inorganic pyrophosphatase 1): experiment (PMID 32351704)
